GO term: toxin transmembrane transporter activity
Species: Pseudomonas aeruginosa PAO1
Database: Gene Ontology annotations
Description: Enables the transfer of a toxin from one side of a membrane to the other. A toxin is a poisonous compound (typically a protein) that is produced by cells or organisms and that can cause disease when introduced into the body or tissues of an organism.
Identifier: GO:0019534
Parent terms: is a transmembrane transporter activity
Aspect: molecular function
Evidence codes: IEA electronic annotation

Genes annotated directly (1):
- tolA (translocation protein TolA): enables, IEA
